# helicobacter infections

Organism: Homo sapiens
Source: Harmonizome dataset GAD Gene-Disease Associations
Set type: disease
Association: gene-disease associations curated from genetic association studies
Measurement: genetic association by data aggregation from genome-wide association and other genetic association studies

Genes (27):
- ABCB1 (ATP binding cassette subfamily B member 1)
- CXCL8 (C-X-C motif chemokine ligand 8)
- CYP2C19 (cytochrome P450 family 2 subfamily C member 19)
- CYP2C9 (cytochrome P450 family 2 subfamily C member 9)
- GSTM2 (glutathione S-transferase mu 2)
- GSTM3 (glutathione S-transferase mu 3)
- GSTP1 (glutathione S-transferase pi 1)
- GSTT2 (glutathione S-transferase theta 2 (gene/pseudogene))
- HLA-DRB1 (major histocompatibility complex, class II, DR beta 1)
- IFNG (interferon gamma)
- IL10 (interleukin 10)
- IL12A (interleukin 12A)
- IL12B (interleukin 12B)
- IL1B (interleukin 1 beta)
- IL1RN (interleukin 1 receptor antagonist)
- IL2 (interleukin 2)
- IL4 (interleukin 4)
- IL4R (interleukin 4 receptor)
- IL6 (interleukin 6)
- LTA (lymphotoxin alpha)
- MMP3 (matrix metallopeptidase 3)
- MTHFR (methylenetetrahydrofolate reductase)
- NQO1 (NAD(P)H quinone dehydrogenase 1)
- TLR2 (toll like receptor 2)
- TLR4 (toll like receptor 4)
- TLR5 (toll like receptor 5)
- TNF (tumor necrosis factor)
